# mesometrium

Organism: Mus musculus
Source: Alliance of Genome Resources curated wild-type expression
Aspect: anatomical structure

Genes expressed here (22):
- Adgre1 (adhesion G protein-coupled receptor E1): (TS28, immunohistochemistry) PMID:29108636
- Fasl (Fas ligand): (TS28, immunohistochemistry) PMID:9126971
- Fbn1 (fibrillin 1): (TS28, RNA in situ) PMID:7829516
- Fgf2 (fibroblast growth factor 2): (TS28, immunohistochemistry) PMID:7734143
- Fn1 (fibronectin 1): (TS28, immunohistochemistry) PMID:8937746
- Il18 (interleukin 18): (TS28, immunohistochemistry) PMID:12646495
- Isg15 (ISG15 ubiquitin-like modifier): (TS28, immunohistochemistry) PMID:25505199
- Lta (lymphotoxin A): (TS28, RT-PCR) PMID:12603600
- Ltb (lymphotoxin B): (TS28, RT-PCR) PMID:12603600
- Ltbr (lymphotoxin B receptor): (TS28, RT-PCR) PMID:12603600
- Mdk (midkine): (TS28, immunohistochemistry) PMID:8537330
- Mmp2 (matrix metallopeptidase 2): (TS28, RNA in situ) PMID:10090151
- Prrx1 (paired related homeobox 1): (TS28, RNA in situ) PMID:7577675
- Ptgs1 (prostaglandin-endoperoxide synthase 1): (TS28, RNA in situ) PMID:31772225
- S100a8 (S100 calcium binding protein A8 (calgranulin A)): (TS28, RNA in situ) PMID:22016186
- Stc1 (stanniocalcin 1): (TS28, immunohistochemistry) PMID:11306181; (TS28, RNA in situ) PMID:11306181
- Tet1 (tet methylcytosine dioxygenase 1): (TS28, RNA in situ) PMID:29108636
- Timp2 (tissue inhibitor of metalloproteinase 2): (TS28, RNA in situ) PMID:9285822
- Tnfrsf1a (tumor necrosis factor receptor superfamily, member 1a): (TS28, RNA in situ) PMID:21153132
- Tnfrsf1b (tumor necrosis factor receptor superfamily, member 1b): (TS28, RNA in situ) PMID:21153132
- Vip (vasoactive intestinal polypeptide): (TS28, immunohistochemistry) PMID:9927324
- Vwf (Von Willebrand factor): (TS28, immunohistochemistry) PMID:8179996

Identifier: EMAPA:35562
Parent terms: part of uterus
